# telencephalon regionalization

Organism: Macaca mulatta
Source: Gene Ontology annotations
Aspect: biological process
Evidence codes: IEA electronic annotation

The regionalization process that creates areas within the forebrain that will direct the behavior of cell migration in differentiation as the telencephalon develops.

Genes annotated directly (1):
- SIX3 (SIX homeobox 3): involved in, IEA

Identifier: GO:0021978
Parent terms: is a regionalization; part of telencephalon development; part of forebrain regionalization
